PD091251
Homo sapiens, Probes & Drugs

Targets (4):
- OPRK1 (opioid receptor kappa 1): cellular pActivity 7.6
- OPRD1 (opioid receptor delta 1): cellular pActivity 6.35
- OPRL1 (opioid related nociceptin receptor 1): cellular pActivity 9.3
- OPRM1 (opioid receptor mu 1): cellular pActivity 7.05
